NTM1 binding targets
Arabidopsis thaliana, Plant Cistrome DAP-seq (O'Malley et al. 2016)

Family: NAC
Product: NAC with transmembrane motif1
GEO sample: GSM1925592
Assay: DAP-seq on PCR-amplified, unmethylated leaf genomic DNA
Peaks: 4783
Target rule: peak summit from 1,000 bp upstream to 200 bp downstream of the gene start

Genes with a peak near their start (1737):
RPN10, GSL11, AT2G26600, SARK, AT5G45973, UGT71C3, AT4G29120, DL1C, AT2G48030, BRIZ1, ABCC3, AT1G62045, PRA1.G2, AT5G47170, CYCB3;1, ALIS1, ATBFRUCT1, AT4G27435, AT1G56418, CCP2, AT5G28400, AT4G38781, AT5G47060, AT2G27680, FAP2,
DCL3, AT1G09812, ACS7, AT1G19010, CHR38, AT3G49150, AT1G29810, AT5G03905, AT5G46710, AT2G25220, AT3G45630, AT5G07940, CCMH, CYP76C3, PGI1, AT1G80245, AT5G50780, AT3G54570, MIR417, AT5G22780, AT4G39235, TRP1, AT1G53980, AT4G36270, AT4G29035,
AT3G47130, AT2G43160, AT2G41550, AT4G11690, EHB1, AT3G12940, ATSERAT3;1, IQD12, AT3G54780, ATMND1, AT2G40480, AT3G49350, AT1G17340, AT2G34540, AT3G42940, AT5G57130, IRT3, AT5G15845, AT5G25840, SEOR1, AT4G09970, AT3G25130, AT1G67800, AT3G29633, SNRK2.2,
AT1G09250, AT4G34750, AT2G16881, AT2G15760, MTM1, TPR16, AT2G20722, AT2G04070, AT3G13480, AT1G68430, EMB1080, AT3G07930, AT5G40980, AT3G16800, AT1G63960, AT1G24388, AT3G62970, AT3G02290, AT4G00880, AT4G15990, AT1G28305, STP4, AT1G15670, AT3G04960, AT3G25660,
AT1G24320, NGA4, GALT1, MUB1, AT1G67720, AT4G26675, AT2G44280, AT4G31660, AT1G07650, LOJ, AT4G39840, MLO2, AT4G15830, AT3G57400, AT5G18260, MCA1, AT5G51190, AT2G01275, BIK1, AT5G25280, EMB2759, AT3G02770, GATA5, LAS, AT4G00890,
AT3G16070, AT5G51410, AT5G26330, AT2G47960, AT5G44565, AT5G21970, RLP56, iqd33, AT5G18130, AT1G52820, AT4G36590, ATCHX8, AT4G09880, MORF9, AT1G77810, AT1G72570, XIP1, RCI2A, AT3G14410, DDI1, PIN4, AT1G30016, MES15, ARR15, GA2OX2,
AT5G38310, RCE1, AT3G62050, LCR27, AT5G23170, EMB3144, CRN, AT5G27220, AT5G53570, AT2G30700, AT5G18980, GSTU25, NIK3, IQD14, NUDT3, AT4G32600, FBW2, AT3G56230, DUR, AT2G19540, TGA9, CNGC8, AT2G10537, AT1G50325, AT4G16140,
AT5G05090, AT3G44955, HB22, AT1G62030, AT3G25120, DGR1, AT1G78880, AT2G46460, AT2G31590, AT2G07687, TIM50, AT3G56480, ALL1, AT4G29033, AT2G34240, emb1138, AT1G09575, NOL, AT3G09360, XTH14, AAE17, AREB3, AT1G72416, AT3G17800, AT5G35525,
AT3G13990, AT2G21720, AT4G22160, AT2G36520, AT3G22022, RHA2B, EIF4A1, AIRP2, AT5G22210, MP, GASA3, CLO4, AT2G20625, AT4G23380, IMPA-5, AT1G03370, AT4G00320, ASD2, AT2G22345, LACS3, AT1G13605, PUB17, AT3G26430, WRKY59, AT1G29290,
AT5G64341, AT3G42830, AT3G24110, AT3G45851, AT3G45285, ZFP8, DA1, AT1G52320, CASP, DWA2, AT4G16451, UBC22, AT4G33960, AT3G61820, AGO10, AT5G67490, bZIP5, NTMC2T6.1, EFE, HAM4, MYB111, AT3G54080, ASP1, AT5G53750, AT3G22580,
WRKY20, LCR39, AT1G06475, ALB3, WRKY21, CSLD2, AT1G10750, AT-HSFB2B, AT5G37160, AT3G07568, AT2G25460, AT1G58400, AT5G06670, AT5G65170, CYCB2;4, GATA3, AT5G56365, AT4G26490, AT5G17980, cdc2cAt, NAC070, AT4G35720, AT5G66600, CB5-C, HSP91,
AT1G02610, AT5G65660, BZIP9, AT1G29820, AT3G25200, AT2G24700, HB25, AT1G44674, AT5G16880, AT3G59580, AT2G16020, AT1G75760, MSH4, AGO3, AT3G66652, AT5G17270, AT1G50570, AT3G61825, AT5G22860, AT1G06137, DJ1A, GUS2, AT5G48657, PEN1, AT2G19210,
AT4G26540, FLA6, AT1G73900, AT3G05540, AT3G58210, DPMS3, ECIP1, AT2G22520, AT1G59453, GLX2-1, EXPA9, PAP1, CRF1, AT1G78882, AT2G15440, AT5G37310, PGK1, CPK25, AT2G01023, AT5G02580, CYP71A25, ARF3, GL3, TET5, AT1G15090,
AT5G53144, AT3G51070, AT4G10265, AT1G03620, AT5G49960, AT4G09500, LCR29, AT1G78110, AT2G45590, UBC35, PYD1, AT5G50010, AT2G32000, OFP1, AT1G24210, AT3G59350, AT4G34588, ALMT9, POLGAMMA2, AT1G08165, WRKY4, AT3G06142, AT4G11680, AT1G55840, AT5G39490,
EB1a, GLIP3, AT5G26080, AT2G15170, SPL4, UGP1, EDA40, AT5G03890, PUX3, MEE47, AT5G50012, AT2G18630, AT3G21140, FH6, LOG5, AT1G11970, AT4G19410, REM22, AT2G38370, AT1G55800, AT5G55507, CYP711A1, AT1G08050, AT5G07330, AT2G14270,
AT5G63063, AT5G01660, AT1G75295, PPAN, AT2G26380, AT5G66930, AT1G30600, AT2G30940, MIR160b, AT5G51570, AT5G10750, AT1G76110, AT5G15660, TOC120, WOX8, AT5G07360, AT2G41330, FDM1, CYP722A1, AT5G35450, AT1G62350, AT4G14380, AT1G05060, AT3G11860, IQD13,
AT5G53990, FRD3, AT4G37250, COL9, AT1G77890, AT5G16030, AT4G14250, LUP1, AT2G45340, CLE9, AT2G38970, MYB61, AT3G18470, ARF4, AT5G56040, AT1G48840, AT5G56745, AT4G20095, AT1G69170, AT4G08868, AT5G48940, HA11, AT5G51360, AT3G16230, AT1G20910,
CH1, AT4G17360, AT4G10260, HUA1, AT3G43490, AT1G16570, PDF2.1, AT1G70470, AT5G41060, AT1G13920, ECT9, PUP5, AT2G24230, AT1G26790, AT5G45910, AT5G03750, AT4G39470, AT4G09160, AT2G22760, AT2G39790, OLEO3, MIR166e, AT1G14518, AT2G34186, GOX2,
AT2G36632, AT2G25970, RTFL2, AT2G17540, AT4G26950, AT2G19010, CRK1, AT4G16447, VLN4, AT3G12180, ATMPK13, AT1G62880, AT3G19035, AT4G29100, MUR4, PGM, AT-HSFA7B, AT1G76190, AT4G14096, AT5G26300, AT3G06330, AT5G53680, AT2G30710, COR27, APO1,
AT2G32487, CSD2, AT5G10278, AT3G45160, AT5G01200, AT5G48605, GATA23, AT2G43120, OVA1, ATMAK3, AT1G66760, AT3G50810, DGL, RLP46, AT3G49930, AT3G02070, AT5G57710, APS2, AT3G45430, AT4G09965, AT2G42975, FRS4, AT1G63110, AT1G64760, AT4G03827,
AT5G01030, NAC6, J8, AHP2, AT1G11820, CDPK6, AT4G36970, SKOR, AT1G28190, AT2G20100, AT2G32150, AT1G52342, GUT1, AT5G60590, AT3G52260, AT1G77480, AT3G14260, ALDH2B4, AT1G67340, AT1G54460, AT5G47790, MOD1, IQD5, COI1, AT1G44542,
AT4G38050, AT2G30620, AT5G09445, AT4G02660, FUR1, MYB0, PMD2, AT3G43900, AT4G19550, AT1G44020, AT1G26235, PnsB2, AT4G17370, AT5G51110, AT3G43402, AT5G44940, AT2G22730, AT1G07200, ATMYC1, AT1G43171, AT3G47120, AT2G42100, AT5G05965, AT4G20040, LARP1a,
SCAB1, AT2G44670, AT2G36410, AT2G25312, AT1G27170, CSP3, AT2G31940, AT1G11960, GRF6, CID4, AT1G50830, FRUCT5, AT1G04684, AT5G64342, AT3G27340, AT2G18162, AT4G10650, CSN6B, BRL2, NAC097, LEP, AT5G61190, AT5G50011, LHCB4.3, GLTP2,
STM, AT5G40348, LIP1, AT3G63020, PHT4;2, UMAMIT45, LGT8, MFDX2, AT2G30650, AT1G27135, AT2G40910, AT4G23370, EDA16, AT5G33370, AT2G22201, WOX4, ATRZ-1A, KAT1, AT3G15740, AT5G22490, AT2G46200, AT1G61180, ABCC4, ETO1, Hop1,
AT2G45460, AT5G21090, HDG1, AT5G26090, AT4G24420, AT4G13261, MOB1-like, AT3G27835, AT3G06340, SNAP33, SGR9, AT5G20810, AT1G19170, bHLH121, AT1G33480, AT1G69825, AT3G54390, AT5G56220, AT2G03955, AT2G39851, AGL18, AT2G01913, TCP20, AXR4, AT5G15260,
AT2G31820, AT1G19600, LCR7, MOL1, AT2G22482, VAM3, AT4G14342, AGL95, AT1G33475, KINESIN-13A, COL2, AT5G10460, AT5G04120, AT5G40855, PAD3, AT4G39700, AT2G25070, GLR3.5, SHV3, IREG1, AT5G39380, FBS4, MLO10, SYD, AT5G12900,
SPC98, AT5G58610, EMB3105, RIP2, AT4G27590, AT4G39750, PBE1, AT3G56760, AT1G69250, AT1G08670, AT3G53580, AT1G51520, AT1G14820, AT1G48530, AT3G53950, BLI, AT5G07800, AT4G08039, AT1G35150, AT5G63020, CRK3, AT3G47400, KCO3, AT1G16635, AT4G04200,
AT4G39720, ICU2, AT1G63300, AT5G47980, AT1G76620, AT1G47970, AT4G06490, AT5G19060, AT2G47250, AT1G77060, AT5G52882, AT3G49115, BLT, AT1G66610, AT1G49470, AT4G36750, CRF6, AT5G02330, AT2G05580, NodGS, AT3G54270, AT1G73400, AT1G09980, SAP130a, AT4G09040,
GRI, BRL1, PAP28, AT5G19900, AT5G14370, AT5G24430, AT3G49960, AT4G37180, GSL1, AT1G77460, AT4G33160, HMGB6, AT3G54760, AT2G34400, AT5G22850, CYP71B36, AT2G38150, HL, AT5G65980, AT4G35540, AT4G03115, TBL43, LACS9, DBP1, AT2G15270,
PIN3, GAE4, CLE44, AT3G26750, SKIP5, AT1G20530, CID12, AT5G50900, AT4G32785, AT4G01455, AT3G14860, TT16, AT1G20810, AT1G77020, AT1G08890, AT3G17560, AT1G03040, AT1G02070, AT2G42320, AT1G06340, AT3G49142, AT3G27325, AT5G01020, AT3G54160, AT2G19440,
GAI, AT2G32190, XEG113, AT1G69990, AT1G11940, AT4G37860, AT2G30960, AT3G30345, AT2G18910, SUT2, AT5G19960, SP1L4, AT4G27220, AT1G75800, AT3G23300, AT4G33700, MCM5, SPK1, GATL5, LCR3, NHL25, AT3G44960, AT1G63520, emb1129, AT5G16870,
PP2-A10, AT2G44000, AT3G10330, AT3G51075, AT1G31940, JMJ18, AT1G51970, AT2G08986, AT4G38780, BKI1, AT1G15240, AT3G18640, AT5G60610, AT2G47790, AT4G35070, AT1G66500, AT1G72720, UGT75B1, IDH-VI, AT5G48200, AT4G21240, AT5G59460, AT2G25650, OFP16, AT5G15948,
AT3G45400, RPL12-B, SUC5, EMB2279, AT1G55590, CUC1, AT3G59440, AT1G78865, UGT72E2, AT2G20320, AT3G09800, AT4G37100, AT1G12423, AT2G03780, KEA1, EXPA14, BAS1, CLE41, FTIP1, AT3G50650, AT3G05450, AT5G62660, AT1G64180, CYP51G1, MEE9,
AT3G01750, ITPK4, AT1G18460, APG7, AT3G17750, AT5G60400, AT1G76250, AT3G16970, AT2G13900, AT3G17410, STT3A, AT3G05050, AT4G30350, AT3G52480, AT5G49320, AT3G27390, MES3, AT3G48440, AT2G18770, PECT1, AT3G28310, AT3G01310, AT2G23700, SR34b, GPP1,
AT1G19370, AT5G46080, GA2OX4, AT4G14090, AT5G39471, AT1G49230, AT2G26440, AT5G22990, MIR166b, AT5G17080, MEE5, OXS2, AT4G24050, H2AXA, TBL36, MES5, AT5G24250, PIF3, AT3G15260, CRY2, AT5G48500, PSD, AT1G79640, RGLG2, AT3G62930,
ARL2, AT4G14450, ABCB12, UBC6, NAC050, AT4G23390, NAC028, AT5G26848, AT3G28580, AT3G23960, SR1, AT1G64700, SYP42, MIR407, AT1G47765, AT3G16280, AT1G64355, SUA, TRB2, AT3G24700, AT5G42200, NAC014, AT3G01810, AT2G48020, FOLK,
ABCD1, DRNL, AT2G15730, VHA-A2, PUB22, LOG4, AT1G22440, AT2G37600, AT5G43680, CALS1, AT1G64620, AT5G59105, GSTU3, AT2G24440, AT2G01020, AT3G17740, AT4G04972, AT2G03933, AT4G03635, AT5G40470, AT2G30350, OPS, AT1G78820, AT4G31360, AT4G19200,
UNE12, YUC9, AT1G54310, AT4G37660, AT3G15420, AT1G13380, NRPB10, AT3G57460, AT5G23400, AT2G46890, AT3G63070, scpl28, AT1G21740, AT3G17950, EMB2799, AT3G17940, AT4G31030, AT1G29965, AT3G62270, PK1B, AT3G22850, IDD7, AT1G71690, AT4G37080, AT1G12190,
GNA1, AT3G19100, AT2G01210, SYP112, AT3G47210, JP630, PIP1C, PME1, AT2G43945, AT3G57720, ABO5, AT5G22310, PERK8, AT3G16660, AT1G55210, AT1G67623, NAC088, AT3G15750, AT3G58720, AT5G10625, AT3G43150, MEE65, AT1G24420, LPP4, AT5G53880,
AT3G13000, AT1G26680, AT5G50290, AT2G35880, AT3G51710, AT5G44578, AT5G26710, MIR867, AT2G40290, AT4G05632, AT4G04315, PP2-B14, MYB69, AT1G07120, MIR418, AT1G55200, AT3G46880, AT2G04090, SUS6, SHN1, AT1G25570, AT3G46875, AT4G30250, AT5G38960, AT1G14910,
AT5G12470, AT1G11470, PUX4, AGP31, AT4G04670, AT3G14170, AT2G22460, AT3G25700, AT3G25727, MIR168a, AT2G15830, AT1G20680, TBL14, LUL4, MIR397a, AT3G28620, AT3G49650, AT3G63340, AT1G45170, AT1G61920, ACT2, CYP708A2, AT1G61840, GATA6, AT5G52070,
AT1G13195, AT3G46990, SYTB, GSTT2, TT7, AT1G58590, CYP98A9, AP4.3A, TRN2, AT2G20723, AT4G03120, PTM, PHP, AT2G17650, REV1, AT1G12760, AT5G50860, AT5G10340, AT2G32275, AT1G80220, SLD2, BPC2, AT5G37478, SOG1, AT1G02040,
AT1G61240, AT1G48540, AT4G27560, MKK4, GGPS1, RAD9, ERD4, CDF2, AT3G05545, sks18, AT2G16880, MIR399a, SLK1, DREB2B, AT5G42570, B160, AT5G12890, AT3G25590, AT3G14730, CF9, AT5G58340, AT2G16019, AT5G41760, AT1G76800, AT2G21680,
AT1G62270, RGF2, AT5G03180, PIP5K3, AT1G65032, ENODL9, AT5G06570, AT2G01422, AT4G28300, TPS7, WIH1, AT5G46980, AT4G08270, AT5G17850, SP1L2, AT5G07810, AT2G45300, AT2G43440, LD, AT1G72210, AT2G02400, AGD9, AT5G38070, AT1G54020, F8H,
AT5G56890, AT2G18780, DAR2, AT1G07520, RR18, AT2G17300, CYP71A13, BAM2, AT1G50380, AT3G03700, AT1G15330, AT4G31460, AT3G21080, AT5G41050, ZIGA4, XYL4, AT5G51795, AT4G11440, AT1G14480, AT5G10570, AT2G01990, AT1G03890, AT1G53625, MLO12, AT5G58000,
NAC005, ARABIDILLO-2, AT3G25580, GAT1_2.1, AT5G16010, DOF2, AT5G07040, AT5G17840, BAM3, AT5G66817, AT2G41835, SOL1, MEE62, AT5G43230, PUM11, AT3G27330, IAA15, AT3G05327, AT3G19330, AT4G15840, AT2G40520, IDN2, AT5G26620, AT4G03010, GBF6,
GATA12, CLE16, AT5G42405, GLR2.9, CUL1, AT3G62010, WRKY65, AT2G21670, AT3G57640, NUDX27, AT2G05294, AT2G32850, AT1G70740, AT5G09345, AT4G13990, AT4G20430, AT3G17490, AT3G62422, AT3G13770, AT2G01680, AGL15, AT1G74545, GID1C, AT1G27250, AT4G24060,
PAP29, AT1G61730, AT1G23700, BZIP27, emb1997, HB-2, AT3G48550, AT4G19180, AT3G17270, AT1G76405, AT1G08315, CHX21, AT1G63105, PSY1R, AT1G05640, AT4G11450, AT1G70990, AT3G03770, AT2G23790, scpl20, VAMP725, ENGase85B, AT1G09320, AT3G53190, NAT7,
XIF, AT4G10925, AT4G04630, AT5G43790, RCY1, GF14 PHI, AT1G65810, AT3G07290, AT3G07320, AT5G41750, PID, LOL2, MTO2, AT1G09880, AT5G50120, AT3G61670, AT3G30280, PIP1;5, AT1G28080, FPS1, RKP, AT1G06450, HCF106, CKX6, LAC8,
TFL1, NAC044, CNGC14, AT5G59732, AT2G40233, AT5G47800, SUT4, AT5G45540, SAC51, Fh5, SPL, AT3G03350, AT2G30362, AT1G61165, AT3G17550, XIG, AGL62, TAPX, GSTU22, AT4G36840, AT1G55950, AT1G21835, AT4G19160, AT1G78890, GRF1,
HBP1, KAN2, APRL6, AT3G03270, TOE2, MYB84, AT3G59570, MAP70-2, AT5G08350, SPDS1, TRM14, PERK1, AT2G01010, AT5G15950, AT1G64920, ENT6, PAP20, AT2G23360, AT5G40710, NP3, AT4G38670, AT1G61105, AT5G16450, AT1G71430, AT1G51805,
AT4G35270, AT5G48660, AT5G40700, AT5G59210, AT4G02425, AT2G19582, TRFL5, AT3G51870, MAKR5, AT3G46720, DHDPS1, TAS3b, AT3G15800, AT1G05670, AT1G17570, E2F3, AT5G07790, AT4G01130, RAD4, AT2G03740, AT5G45200, AT3G59210, AT5G18403, CYP704B1, AT2G34670,
AT2G20721, AT2G14290, AT5G06610, SRF7, PHYB, RAP2.4, RGF5, AT4G37550, AT2G44760, SPS1, AT4G17565, AT3G62140, AT3G45460, ABCB15, CCB1, SHP2, AT5G16720, AT2G18570, THY-1, AT1G69790, AT2G36550, AT2G42970, ATK2, AT3G58000, RRP41,
AT2G22145, QWRF2, AT1G13670, AT2G35820, UGE3, AT5G49800, AT1G04330, AT5G44306, AT1G77400, AT1G18210, AT3G21390, AT2G43795, AT5G46850, AT3G22968, GH9C2, AT4G12950, AT1G71420, AT5G55830, AT5G47610, AT3G50505, AT3G19030, SHW1, SCPL15, FAS2, NIP2;1,
AT5G63135, FBH2, AT2G14830, HIS4, AT4G26483, AT5G06810, GONST4, AT4G09660, AT2G46455, AT1G16310, AT5G51920, AT2G36570, LCR48, WIP1, NAC077, FUT2, AT4G15670, AT5G64030, AT3G44220, PPX2, AT3G51750, AT5G41620, AT3G11773, AT5G24390, AT5G01170,
AT4G16610, AT3G25190, AT5G38570, AT1G19930, BZIP53, AT3G45390, MYB33, AT2G20515, AT4G01593, AT5G42660, AT4G11211, AT2G32280, AT5G14495, AT1G02074, PYL4, AT1G48745, AGP9, AT3G62040, AT3G18450, AT5G56790, HCT, AT1G73770, EMB2369, AT1G77750, AT1G70110,
AT2G40081, BGAL3, AT5G10290, AT3G58730, AT5G37900, PAP2, XBCP3, AT3G58800, HVA22B, NRPD1A, AT3G23955, NUDX25, RPS17, AT5G62576, AT2G43230, PTL, ACS11, WAVH1, AT5G03460, AT2G43990, AT5G61495, NTL9, AT1G80640, AT2G05760, AT1G06440,
AT2G46600, AT4G30500, AT3G16330, AT4G02800, AT5G54210, AT5G38760, AT5G67120, RUL1, EDL3, AT1G73760, AT3G50350, AT2G34190, PHYLLO, TRFL6, AT1G21090, AT1G11170, AT1G24600, UBL5, ATCSLC08, GSTL3, AT5G37840, AT4G11910, LUG, AT2G19420, AT4G01460,
AT4G17960, AT3G17580, TOC132, AT2G01021, AT3G54290, AT3G06770, CSN5A, AT1G69420, TLP3, AT3G27027, AT5G67090, AT5G24240, AT3G13930, MIR158b, AT3G50808, PAP19, NADP-ME3, AT5G25050, AT1G70120, AT2G18876, AT5G13880, AT1G07210, GA3OX3, AT1G43910, GID1B,
LFY, CKA3, MYB119, ATDAD1, AT5G61412, AT1G71110, AT3G07540, bZIP2, GLR2.2, AT5G12970, AT5G45920, ASE2, AT1G76360, MYR1, AT1G26930, HEMG2, ELF4, AT3G03150, AT2G19850, AT4G27880, TBL26, AT5G16610, AT4G28940, PHV, AT1G63510,
PXY, AT5G44910, BZS1, AT1G51355, AT5G26280, UNE9, FOA1, ARO4, AT5G18720, AT2G28480, IAGLU, MRLK, AT5G58410, AT2G30450, CYCA1;2, AT3G48060, AT4G39230, VDAC2, AT3G27809, AT3G22670, SNOR95, DAG1, AT3G02400, MES7, AT3G47150,
AT5G40720, EDA34, ARO1, AT2G23070, AT1G45010, AHP3, AT3G17400, AT5G11130, MIR776, PCR11, PIN6, RLP55, AT3G57710, AT5G06330, ECHID, AT1G70944, AT5G01365, MNS2, AT1G65780, AT3G54150, GLX1, AT1G25500, AT1G31310, AT4G28811, CHX18,
U2.2, WRKY8, AT4G02410, RABA1d, BG_PPAP, MT2B, GAE5, CLL2, SUS3, CBL10, TAF2, SK41, PYRB, ATL4H, VPS35C, MEF3, RPS14, SLAH1, NEK5, AT1G69572, AT3G27150, AT1G51340, AT1G20550, NRAMP2, AT1G47370,
BLH7, AT4G32290, AT5G48800, AT1G25230, AT5G50410, AT1G36920, CO, STN1, AT4G38790, AT5G51250, AT5G09800, AT3G29050, LNG1, AT3G59340, AT1G34640, VPS46.2, AT1G20800, CYP96A9, AT2G42360, AT1G16680, AT4G05060, CRK27, AT4G00940, AT3G52060, ERD6,
AT5G53740, LPP3, AT1G19160, AT3G52900, AT1G11145, POR C, AT3G12730, AT5G53020, AT5G49015, ALE1, AT2G06562, NdhN, AT3G61790, AT3G25610, bZIP4, CRR6, PRXQ, DEL2, AT1G45180, AT3G22970, AT1G05710, AT5G43535, AT5G56530, AT3G12950, SGR5,
AT3G27230, HAB1, IDD16, ROPGEF2, SON1, RLP29, AT1G69660, AT1G10120, HSP60, AT3G26760, MIR157a, AT1G13230, AT1G09040, AT1G16650, AT4G31100, AT2G40390, MTO3, AT1G53430, RLP38, TBL32, AT1G24330, MEE21, AT5G18420, P4H2, AT4G10613,
SERK2, FAF2, AT5G11470, AT3G10930, AT3G01490, AT5G52430, WRKY18, AT4G27585, PGIP1, AT3G02880, AT5G65687, AT5G04550, AT2G03250, AT1G65160, VLN2, AT1G71870, PBB2, EDA14, AT5G15640, DSEL, TT12, AT1G73380, AT4G02610, AT3G07500, UPI,
PTAC18, AT3G61950, AT3G25030, BGLU40, AT2G23780, AT1G14040, GAD4, AT2G26160, VPS28-1, GLR3.6, RPS2, AT2G34080, AT3G44171, AT3G05460, AT4G18850, AT2G40435, TCP4, AT4G13266, AT1G80520, AT5G19950, MSL6, AT2G48080, AT5G40860, AT5G64343, RAP2.2,
AT3G46240, AT2G41905, WRKY66, LHCB2.1, NAP, BGLU7, AT3G02910, ERF8, ABCB28, AT1G50820, AT1G69580, AT1G75810, AT2G22941, CDC20.4, AT3G50800, AT2G01410, AT5G52280, RPT6A, AT2G38995, FLA17, AT3G59040, LUH, AT3G12840, AT4G36520, SETH6,
AKINBETA1, UCC2, MIR160c, CAND1, TLP10, AT4G01960, FLS6, IDD14, RAD23D, AT2G27140, AT3G47800, AT1G35350
